Organism: Homo sapiens
Source: DSigDB
Evidence: ChEMBL activity

Targets (21):
- ATAD5 (ATPase family AAA domain containing 5): Potency 6513.1 nM
- BLM (BLM RecQ like helicase): Potency 1122.0 nM
- CASP1 (caspase 1): Potency 12589.3 nM; Potency 1122.0 nM; Potency 1995.3 nM
- CASP7 (caspase 7): Potency 3981.1 nM
- DUSP3 (dual specificity phosphatase 3): IC50 1360.0 nM
- EHMT2 (euchromatic histone lysine methyltransferase 2): Potency 12589.3 nM
- EYA2 (EYA transcriptional coactivator and phosphatase 2): Potency 19952.6 nM
- GALK1 (galactokinase 1): Potency 1058.2 nM
- GAPDH (glyceraldehyde-3-phosphate dehydrogenase): Potency 2511.9 nM
- HSP90AA1 (heat shock protein 90 alpha family class A member 1): IC50 238.1 nM; IC50 1875.0 nM
- HSP90AB1 (heat shock protein 90 alpha family class B member 1): IC50 238.1 nM; IC50 1875.0 nM
- HTT (huntingtin): Potency 5011.9 nM
- KDM4A (lysine demethylase 4A): AC50 2541.0 nM
- KDM4C (lysine demethylase 4C): AC50 541.4 nM
- KDM4E (lysine demethylase 4E): Potency 3981.1 nM
- MAPT (microtubule associated protein tau): Potency 11220.2 nM
- NFE2L2 (NFE2 like bZIP transcription factor 2): Potency 183.6 nM
- NPSR1 (neuropeptide S receptor 1): Potency 1000.0 nM
- PTPN22 (protein tyrosine phosphatase non-receptor type 22): IC50 1240.0 nM; IC50 1350.0 nM
- PTPN7 (protein tyrosine phosphatase non-receptor type 7): IC50 1240.0 nM
- TP53 (tumor protein p53): Potency 794.3 nM; Potency 5011.9 nM

Compound: Toxoflavin
